dorsal thalamus
Danio rerio, Alliance of Genome Resources curated wild-type expression

Multi-tissue structure that is the dorsal part of the thalamus and emerges ventral to the caudal portion of the ventral habenular nucleus. From Neuroanatomy of the Zebrafish Brain.

Identifier: ZFA:0000653
Synonyms: thalamus, pars dorsalis
Parent terms: is a anatomical entity; is a multi-tissue structure; part of thalamus
Child terms with annotated genes: central caudal thalamic nucleus (34); rostral thalamic nucleus (19); dorsal caudal thalamic nucleus (9)
Aspect: zebrafish anatomy

Genes expressed here (108):
- lhx9 (LIM homeobox 9): (Hatching:Long-pec, RNA in situ) PMID:22180728; (Pharyngula:High-pec, RNA in situ) PMID:22180728; 1 more
- manf (mesencephalic astrocyte-derived neurotrophic factor): (Adult, immunohistochemistry) PMID:22898306; (Adult, RNA in situ) PMID:22898306
- nr4a2b (nuclear receptor subfamily 4, group A, member 2b): (Hatching:Long-pec, RNA in situ) PMID:18822380; (Larval:Protruding-mouth, RNA in situ) PMID:18822380
- syn2a (synapsin IIa): (Larval:Protruding-mouth, RNA in situ) PMID:25239370
- klf7a (KLF transcription factor 7a): (Pharyngula:Prim-15, RNA in situ) PMID:21061380; (Pharyngula:Prim-5, RNA in situ) PMID:26015096; 3 more
- ebf3a (EBF transcription factor 3a): (Pharyngula:Prim-15, RNA in situ) PMID:21061380; (Pharyngula:Prim-5, RNA in situ) PMID:21061380
- msi1b (musashi RNA binding protein 1b): (Adult, RNA in situ) PMID:23723983
- pou3f1 (POU class 3 homeobox 1): (Segmentation:20-25 somites, RNA in situ) PMID:8674416; (Pharyngula:Prim-15, RNA in situ) PMID:8674416; 1 more
- ebf2 (EBF transcription factor 2): (Pharyngula:Prim-5, RNA in situ) PMID:21061380; (Pharyngula:Prim-15, RNA in situ) PMID:21061380
- pax6a (paired box 6a): (Pharyngula:Prim-5, RNA in situ) PMID:7946344; (Segmentation:26+ somites, RNA in situ) PMID:7946344
- prr12b (proline rich 12b): (Hatching:Long-pec, RNA in situ) PMID:38674426
- foxb1a (forkhead box B1a): (Pharyngula:Prim-5, RNA in situ) PMID:9683740; (Pharyngula:Prim-25, RNA in situ) PMID:9683740; 2 more
- trpm3 (transient receptor potential cation channel, subfamily M, member 3): (Larval:Day 5, RNA in situ) PMID:23908157; (Hatching:Long-pec, RNA in situ) PMID:23908157; 1 more
- oprd1b (opioid receptor, delta 1b): (Adult, RNA in situ) PMID:17170080
- otx2b (orthodenticle homeobox 2b): (Segmentation:10-13 somites, RNA in situ) PMID:22475147; (Pharyngula:Prim-5, RNA in situ) PMID:21937870; 2 more
- prom1a (prominin 1a): (Adult, RNA in situ) PMID:23723983
- nr2e1 (nuclear receptor subfamily 2, group E, member 1): (Pharyngula:Prim-25, RNA in situ) PMID:17127102; (Hatching:Long-pec, RNA in situ) PMID:17127102; 1 more
- cadm4 (cell adhesion molecule 4): (Hatching:Long-pec, RNA in situ) PMID:18095341
- dla (deltaA): (Hatching:Long-pec, RNA in situ) PMID:22180728
- gfod1 (Gfo/Idh/MocA-like oxidoreductase domain containing 1): (Adult, RNA in situ) PMID:32197942
- ncam1b (neural cell adhesion molecule 1b): (Segmentation:20-25 somites, RNA in situ) PMID:11461158
- helt (helt bHLH transcription factor): (Hatching:Long-pec, RNA in situ) PMID:22180728
- neurog1 (neurogenin 1): (Hatching:Long-pec, RNA in situ) PMID:22180728; (Pharyngula:Prim-15, RNA in situ) PMID:16452095; 2 more
- otx1 (orthodenticle homeobox 1): (Pharyngula:Prim-5, RNA in situ) PMID:8619954
- nxph1 (neurexophilin 1): (Larval:Protruding-mouth, RNA in situ) PMID:21688347
- prkcba (protein kinase C, beta a): (Larval:Protruding-mouth, RNA in situ) PMID:29341136; (Larval:Day 5, RNA in situ) PMID:29341136
- her4.2 (hairy-related 4, tandem duplicate 2): (Larval:Protruding-mouth, RNA in situ) PMID:21688347
- tcf7l2 (transcription factor 7 like 2): (Hatching:Long-pec, RNA in situ) PMID:12204269
- epha4a (eph receptor A4a): (Pharyngula:Prim-5, RNA in situ) PMID:8692269
- pmch (pro-melanin-concentrating hormone): (Adult, immunohistochemistry) PMID:19827161
- cadm2b (cell adhesion molecule 2b): (Hatching:Long-pec, RNA in situ) PMID:18095341
- pcp4a (Purkinje cell protein 4a): (Juvenile:Days 30-44, RNA in situ) PMID:16506201; (Larval:Days 14-20, RNA in situ) PMID:16506201
- rprma (reprimo, TP53 dependent G2 arrest mediator candidate a): (Larval:Protruding-mouth, RNA in situ) PMID:28562620; (Pharyngula:Prim-5, RNA in situ) PMID:28562620
- cadm1a (cell adhesion molecule 1a): (Hatching:Long-pec, RNA in situ) PMID:18095341
- pcdh17 (protocadherin 17): (Hatching:Long-pec, RNA in situ) PMID:19616130; (Larval:Day 5, RNA in situ) PMID:19449025; 2 more
- cadm2a (cell adhesion molecule 2a): (Hatching:Long-pec, RNA in situ) PMID:18095341
- elmo1 (engulfment and cell motility 1 (ced-12 homolog, C. elegans)): (Larval:Day 4, RNA in situ) PMID:20466982; (Larval:Day 5, RNA in situ) PMID:20466982
- dnmt3bb.1 (DNA methyltransferase 3 beta, tandem duplicate b.1): (Larval:Protruding-mouth, RNA in situ) PMID:24509247; (Hatching:Long-pec, RNA in situ) PMID:24509247
- plxna4 (plexin A4): (Hatching:Long-pec, RNA in situ) PMID:29107805
- kiss2 (kisspeptin 2): (Adult, immunohistochemistry) PMID:21325050
- creb1a (cAMP responsive element binding protein 1a): (Adult, immunohistochemistry) PMID:17531969
- lhx2b (LIM homeobox 2b): (Hatching:Long-pec, RNA in situ) PMID:22180728; (Pharyngula:High-pec, RNA in situ) PMID:22180728
- dlx2a (distal-less homeobox 2a): (Pharyngula:Prim-5, RNA in situ) PMID:16980626
- itgb3b (integrin subunit beta 3b): (Larval:Day 5, RNA in situ) PMID:17626277
- pth2 (parathyroid hormone 2): (Larval:Day 6, immunohistochemistry) PMID:35243231; (Larval:Day 6, RNA in situ) PMID:35243231
- septin10 (septin 10): (Larval:Day 4, RNA in situ) PMID:39672481
- dachc (dachshund c): (Hatching:Long-pec, RNA in situ) PMID:11850192
- emx2 (empty spiracles homeobox 2): (Pharyngula:Prim-5, RNA in situ) PMID:16452095; (Pharyngula:Prim-15, RNA in situ) PMID:16452095
- grm8b (glutamate metabotropic receptor 8b): (Pharyngula:Prim-15, RNA in situ) PMID:35769333; (Adult, RNA in situ) PMID:35769333
- plxna3 (plexin A3): (Hatching:Long-pec, RNA in situ) PMID:29107805
- grm8a (glutamate metabotropic receptor 8a): (Adult, RNA in situ) PMID:35769333; (Larval:Day 5, RNA in situ) PMID:23047810
- prr7 (proline rich 7 (synaptic)): (Adult, RNA in situ) PMID:29038508
- dre-mir-221 (microRNA 221): (Larval:Day 5, RNA in situ) PMID:17711588
- oprk1 (opioid receptor, kappa 1): (Adult, RNA in situ) PMID:16842913
- slc2a3a (solute carrier family 2 member 3a): (Adult, RNA in situ) PMID:31507372
- irx1b (iroquois homeobox 1b): (Segmentation:10-13 somites, RNA in situ) PMID:22475147; (Pharyngula:Prim-5, RNA in situ) PMID:22475147; 2 more
- olig2 (oligodendrocyte lineage transcription factor 2): (Pharyngula:Prim-15, RNA in situ) PMID:19253397; (Pharyngula:Prim-5, RNA in situ) PMID:25357195; 4 more
- grm1a (glutamate metabotropic receptor 1a): (Larval:Day 5, RNA in situ) PMID:23047810
- cadm1b (cell adhesion molecule 1b): (Hatching:Long-pec, RNA in situ) PMID:18095341
- grm5b (glutamate metabotropic receptor 5b): (Larval:Protruding-mouth, RNA in situ) PMID:23047810; (Larval:Day 5, RNA in situ) PMID:23047810
- fbrsl1 (fibrosin like 1): (Pharyngula:Prim-5, RNA in situ) PMID:28626003
- id2a (inhibitor of DNA binding 2a): (Hatching:Long-pec, RNA in situ) PMID:22180728
- syn1 (synapsin I): (Larval:Protruding-mouth, RNA in situ) PMID:25239370
- grm2b (glutamate metabotropic receptor 2b): (Larval:Protruding-mouth, RNA in situ) PMID:23047810; (Larval:Day 5, RNA in situ) PMID:23047810
- gli2b (GLI family zinc finger 2b): (Pharyngula:Prim-5, RNA in situ) PMID:15614761
- lef1 (lymphoid enhancer binding factor 1): (Hatching:Long-pec, RNA in situ) PMID:22180728
- dre-mir-153a (microRNA 153a): (Larval:Day 5, RNA in situ) PMID:17711588
- pcdh10b (protocadherin 10b): (Hatching:Long-pec, RNA in situ) PMID:22180728
- grm2a (glutamate metabotropic receptor 2a): (Larval:Protruding-mouth, RNA in situ) PMID:23047810; (Larval:Day 5, RNA in situ) PMID:23047810
- mir92b (microRNA 92b): (Larval:Day 5, RNA in situ) PMID:17711588
- gbx2 (gastrulation brain homeobox 2): (Hatching:Long-pec, RNA in situ) PMID:22180728
- neurod1 (neuronal differentiation 1): (Hatching:Long-pec, RNA in situ) PMID:25559265
- rad21a (RAD21 cohesin complex component a): (Juvenile:Days 45-89, RNA in situ) PMID:19723591
- robo1 (roundabout, axon guidance receptor, homolog 1 (Drosophila)): (Pharyngula:Prim-15, immunohistochemistry) PMID:25490391
- pcna (proliferating cell nuclear antigen): (Juvenile:Days 45-89, RNA in situ) PMID:19723591
- gria3a (glutamate ionotropic receptor AMPA type subunit 3a): (Larval:Protruding-mouth, RNA in situ) PMID:18224707
- dbx1a (developing brain homeobox 1a): (Larval:Protruding-mouth, RNA in situ) PMID:21688347; (Hatching:Long-pec, RNA in situ) PMID:16452095; 4 more
- gad1b (glutamate decarboxylase 1b): (Larval:Protruding-mouth, RNA in situ) PMID:22180728
- pcdh9 (protocadherin 9): (Larval:Protruding-mouth, RNA in situ) PMID:19616130; (Pharyngula:Prim-15, RNA in situ) PMID:19616130; 1 more
- gfod2 (Gfo/Idh/MocA-like oxidoreductase domain containing 2): (Adult, RNA in situ) PMID:32197942
- galr2b (galanin receptor 2b): (Larval:Protruding-mouth, RNA in situ) PMID:27315774
- pcdh19 (protocadherin 19): (Pharyngula:Prim-25, RNA in situ) PMID:19757381; (Pharyngula:Prim-5, RNA in situ) PMID:19757381; 2 more
- mir219.1: (Larval:Day 5, RNA in situ) PMID:17711588
- degs1 (delta 4-desaturase, sphingolipid 1): (Larval:Day 5, RNA in situ) PMID:30620337
- cabp7b (calcium binding protein 7b): (Larval:Protruding-mouth, RNA in situ) PMID:23341937
- prkcab (protein kinase C, alpha, b): (Larval:Protruding-mouth, RNA in situ) PMID:29341136; (Larval:Day 5, RNA in situ) PMID:29341136
- ndel1a (nudE neurodevelopment protein 1-like 1a): (Larval:Protruding-mouth, RNA in situ) PMID:17482883
- prom1b (prominin 1 b): (Adult, RNA in situ) PMID:23723983
- grm7p: (Larval:Day 5, RNA in situ) PMID:23047810
- ednraa (endothelin receptor type Aa): (Adult, RNA in situ) PMID:30816294
- th (tyrosine hydroxylase): (Larval:Protruding-mouth, immunohistochemistry) PMID:18822380
- hlx1 (H2.0 like homeo box 1): (Pharyngula:Prim-5, RNA in situ) PMID:16980626
- gria1a (glutamate ionotropic receptor AMPA type subunit 1a): (Larval:Protruding-mouth, RNA in situ) PMID:18224707
- itgav (integrin subunit alpha V): (Larval:Protruding-mouth, RNA in situ) PMID:17626277
- foxp2 (forkhead box P2): (Adult, RNA in situ) PMID:16525940; (Pharyngula:Prim-25, RNA in situ) PMID:16028276
- stmn4 (stathmin-like 4): (Pharyngula:Prim-15, RNA in situ) PMID:21061380; (Hatching:Long-pec, RNA in situ) PMID:21061380
- opn4b (opsin 4b): (Larval:Day 4, RNA in situ) PMID:21966429
- plxna2 (plexin A2): (Pharyngula:Prim-25, RNA in situ) PMID:29107805; (Hatching:Long-pec, RNA in situ) PMID:29107805
- cart2 (cocaine- and amphetamine-regulated transcript 2): (Hatching:Long-pec, RNA in situ) PMID:22700585
- htr1aa (5-hydroxytryptamine receptor 1A a): (Larval:Protruding-mouth, RNA in situ) PMID:18839395
- nr4a2a (nuclear receptor subfamily 4, group A, member 2a): (Larval:Protruding-mouth, RNA in situ) PMID:18822380
- spon1b (spondin 1b): (Adult, RNA in situ) PMID:22768035
- lgi1b (leucine rich glioma inactivated 1b): (Hatching:Long-pec, RNA in situ) PMID:16014869
- htr2cl1 (5-hydroxytryptamine (serotonin) receptor 2C, G protein-coupled-like 1): (Hatching:Long-pec, RNA in situ) PMID:22521866
- irx1a (iroquois homeobox 1a): (Pharyngula:Prim-5, RNA in situ) PMID:21061380; (Pharyngula:Prim-15, RNA in situ) PMID:21061380
- cadm3 (cell adhesion molecule 3): (Hatching:Long-pec, RNA in situ) PMID:18095341
- dnm1a (dynamin 1a): (Hatching:Long-pec, RNA in situ) PMID:37031448; (Larval:Day 5, RNA in situ) PMID:37031448
- syn3 (synapsin III): (Pharyngula:Prim-15, RNA in situ) PMID:25239370

Further genes annotated to more specific terms (35):
- adgrl3.1 (adhesion G protein-coupled receptor L3.1)
- adra2a (adrenoceptor alpha 2A)
- alpl (alkaline phosphatase, biomineralization associated)
- bpifcl (BPI fold containing family C, like)
- cdh23 (cadherin related 23)
- gdnfa (glial cell derived neurotrophic factor a)
- gfap (glial fibrillary acidic protein)
- hcrt (hypocretin neuropeptide precursor)
- hcrtr2 (hypocretin receptor 2)
- hrh3 (histamine receptor H3)
- htr1ab (5-hydroxytryptamine receptor 1A b)
- htr1d (5-hydroxytryptamine receptor 1D)
- id1 (inhibitor of DNA binding 1, HLH protein)
- id3 (inhibitor of DNA binding 3)
- id4 (inhibitor of DNA binding 4)
- kcnk10a (potassium two pore domain channel subfamily K member 10a)
- ldlra (low density lipoprotein receptor a)
- ldlrb (low density lipoprotein receptor b)
- maoa (monoamine oxidase a)
- mtnr1ba (melatonin receptor type 1Ba)
- mtnr1bb (melatonin receptor 1Bb)
- nos1 (nitric oxide synthase 1 (neuronal))
- pcsk9 (proprotein convertase subtilisin/kexin type 9)
- pin1 (peptidylprolyl cis/trans isomerase, NIMA-interacting 1)
- prok2 (prokineticin 2)
- rbfox1 (RNA binding fox-1 homolog 1)
- septin8a (septin 8a)
- septin8b (septin 8b)
- tac1 (tachykinin precursor 1)
- tac3b (tachykinin precursor 3b)
- tmtopsb (teleost multiple tissue opsin b)
- ucp2 (uncoupling protein 2)
- ucp3 (uncoupling protein 3)
- valopb (vertebrate ancient long opsin b)
- zbtb18 (zinc finger and BTB domain containing 18)
